Set: PMC6616130-Table 5.xlsx-Down hypomethilated-Both
Species: Homo sapiens
Database: Enrichr library Rummagene signatures
Study: PMC6616130
Set type: gene sets mined from supplementary tables of open-access papers
Resource: https://rummagene.com/

Labelled down (56):
- ADAR (adenosine deaminase RNA specific)
- ADPRHL1 (ADP-ribosylhydrolase like 1)
- ANO1 (anoctamin 1)
- ARHGEF10 (Rho guanine nucleotide exchange factor 10)
- ATP13A3 (ATPase 13A3)
- BMPER (BMP binding endothelial regulator)
- CDKAL1 (CDKAL1 threonylcarbamoyladenosine tRNA methylthiotransferase)
- CROCC (ciliary rootlet coiled-coil, rootletin)
- DHX16 (DEAH-box helicase 16)
- DIP2C (DIP2 acetate--CoA ligase C (putative))
- EIPR1 (EARP complex and GARP complex interacting protein 1)
- ESR1 (estrogen receptor 1)
- FARP1 (FERM, ARH/RhoGEF and pleckstrin domain protein 1)
- FARSB (phenylalanyl-tRNA synthetase subunit beta)
- FBXL16 (F-box and leucine rich repeat protein 16)
- FGF1 (fibroblast growth factor 1)
- GP6 (glycoprotein VI platelet)
- GTF2H1 (general transcription factor IIH subunit 1)
- HIVEP1 (HIVEP zinc finger 1)
- IDO2 (indoleamine 2,3-dioxygenase 2)
- IGSF8 (immunoglobulin superfamily member 8)
- INPP5A (inositol polyphosphate-5-phosphatase A)
- KCNH4 (potassium voltage-gated channel subfamily H member 4)
- LARP4B (La ribonucleoprotein 4B)
- LEO1 (LEO1 component of Paf1/RNA polymerase II complex)
- LHFPL2 (LHFPL tetraspan subfamily member 2)
- MAD1L1 (mitotic arrest deficient 1 like 1)
- MAGI2 (membrane associated guanylate kinase, WW and PDZ domain containing 2)
- OPCML (opioid binding protein/cell adhesion molecule like)
- OR4A5 (olfactory receptor family 4 subfamily A member 5)
- OR4A8 (olfactory receptor family 4 subfamily A member 8 (gene/pseudogene))
- PACS2 (phosphofurin acidic cluster sorting protein 2)
- PFKP (phosphofructokinase, platelet)
- PGGHG (protein-glucosylgalactosylhydroxylysine glucosidase)
- PGLYRP2 (peptidoglycan recognition protein 2)
- PPP2R5C (protein phosphatase 2 regulatory subunit B'gamma)
- PRCC (proline rich mitotic checkpoint control factor)
- PRDM16 (PR/SET domain 16)
- PRKG1 (protein kinase cGMP-dependent 1)
- PRKN (parkin RBR E3 ubiquitin protein ligase)
- PTPRN2 (protein tyrosine phosphatase receptor type N2)
- PWP1 (PWP1 homolog, endonuclein)
- RAP1GDS1 (Rap1 GTPase-GDP dissociation stimulator 1)
- SDK1 (sidekick cell adhesion molecule 1)
- SLC20A2 (solute carrier family 20 member 2)
- SSBP2 (single stranded DNA binding protein 2)
- STK4 (serine/threonine kinase 4)
- TDRD5 (tudor domain containing 5)
- TMCO1 (transmembrane and coiled-coil domains 1)
- TMTC1 (transmembrane O-mannosyltransferase targeting cadherins 1)
- TOLLIP (toll interacting protein)
- TRIM27 (tripartite motif containing 27)
- TUBB3 (tubulin beta 3 class III)
- UMODL1 (uromodulin like 1)
- ZBTB44 (zinc finger and BTB domain containing 44)
- ZNF608 (zinc finger protein 608)
